GO term: stress-induced mitochondrial fusion
Species: Macaca mulatta
Database: Gene Ontology annotations
Description: Merging of two or more mitochondria within a cell to form a single compartment, as a result of a disturbance in cellular homeostasis.
Identifier: GO:1990046
Parent terms: is a mitochondrial fusion; is a cellular response to stress
Aspect: biological process
Evidence codes: IEA electronic annotation

Genes annotated directly (2):
- THG1L (tRNA-histidine guanylyltransferase 1 like): involved in, IEA
- STOML2 (stomatin like 2): involved in, IEA
